# retinal rod cell development

Organism: Macaca mulatta
Source: Gene Ontology annotations
Aspect: biological process
Evidence codes: IBA biological aspect of ancestor; IEA electronic annotation

Development of a rod cell, one of the sensory cells in the eye that reacts to the presence of light. Rod cells contain the photopigment rhodopsin or porphyropsin and are responsible for vision in dim light.

Genes annotated directly (4):
- SAMD7 (sterile alpha motif domain containing 7): involved in, IEA
- RORB (RAR related orphan receptor B): involved in, IEA
- LOC696443: involved in, IEA
- NRL (neural retina leucine zipper): involved in, IBA

Identifier: GO:0046548
Parent terms: is a eye photoreceptor cell development; part of retinal rod cell differentiation
